Organism: Canis lupus familiaris
Source: Gene Ontology annotations
Aspect: biological process
Evidence codes: IBA biological aspect of ancestor; IEA electronic annotation

Genes annotated directly (2):
- LOC479708 (S-adenosyl-L-methionine-dependent tRNA 4-demethylwyosine synthase TYW1): involved in, IBA; IEA
- TYW5 (tRNA-yW synthesizing protein 5): involved in, IBA; IEA

GO term: wybutosine biosynthetic process
The chemical reactions and pathways resulting in the formation of wybutosine, 3H-imidazo[1,2-alpha]purine-7-butanoic acid, 4,9-dihydro- alpha-[(methoxycarbonyl)amino]- 4,6-dimethyl-9-oxo- 3-beta-D-ribofuranosyl methyl ester, a modified nucleoside found in some tRNA molecules.
Identifier: GO:0031591
Synonyms: yW biosynthesis; yW biosynthetic process
Parent terms: is a tRNA modification; is a glycosyl compound biosynthetic process
